mitochondrial membrane fission
Rattus norvegicus, Gene Ontology annotations

A process that is carried out at the cellular level which results in the separation of a single continuous mitochondrial membrane into two membranes and contributes to mitochondrial fission.

Identifier: GO:0090149
Synonyms: membrane fission involved in mitochondrial fission; mitochondrial membrane scission
Parent terms: is a membrane fission; part of mitochondrial fission
Aspect: biological process
Evidence codes: IEA electronic annotation; ISO sequence orthology

Genes annotated directly (2):
- Dnm1l (dynamin 1-like): involved in, ISO
- Slc25a46 (solute carrier family 25, member 46): involved in, IEA
